Set: hypersensitivity reaction disease
Species: Homo sapiens
Database: Harmonizome dataset DISEASES Curated Gene-Disease Association Evidence Scores
Description: An immune system disease that is caused by abnormal immune responses. (Human Disease Ontology, DOID_0060056)
Set type: disease
Association: gene-disease associations by integrating evidence from manual literature curation
Measurement: association by literature curation

Genes (45):
- XRCC6 (X-ray repair cross complementing 6)
- MBP (myelin basic protein)
- DNASE1 (deoxyribonuclease 1)
- CD40 (CD40 molecule)
- FAS (Fas cell surface death receptor)
- IRF5 (interferon regulatory factor 5)
- NCF2 (neutrophil cytosolic factor 2)
- ITGAM (integrin subunit alpha M)
- SCGB3A2 (secretoglobin family 3A member 2)
- KRAS (KRas proto-oncogene, GTPase)
- HLA-DQB1 (major histocompatibility complex, class II, DQ beta 1)
- BLK (BLK proto-oncogene, Src family tyrosine kinase)
- IL2RA (interleukin 2 receptor subunit alpha)
- HLA-DQA1 (major histocompatibility complex, class II, DQ alpha 1)
- DNASE1L3 (deoxyribonuclease 1L3)
- MEFV (MEFV innate immunity regulator, pyrin)
- CASP10 (caspase 10)
- TREX1 (three prime repair exonuclease 1)
- PTPN22 (protein tyrosine phosphatase non-receptor type 22)
- TG (thyroglobulin)
- STAT4 (signal transducer and activator of transcription 4)
- SAA1 (serum amyloid A1)
- CR2 (complement C3d receptor 2)
- RIPK1 (receptor interacting serine/threonine kinase 1)
- PDCD1 (programmed cell death 1)
- FCGR2B (Fc gamma receptor IIb)
- C4B (complement C4B (Chido/Rodgers blood group))
- NRAS (NRAS proto-oncogene, GTPase)
- TLR5 (toll like receptor 5)
- C4A (complement C4A (Chido/Rodgers blood group))
- BANK1 (B cell scaffold protein with ankyrin repeats 1)
- CTLA4 (cytotoxic T-lymphocyte associated protein 4)
- TSHR (thyroid stimulating hormone receptor)
- FASLG (Fas ligand)
- LTK (leukocyte receptor tyrosine kinase)
- CASP8 (caspase 8)
- TNFAIP3 (TNF alpha induced protein 3)
- HLA-DRB1 (major histocompatibility complex, class II, DR beta 1)
- RASGRP1 (RAS guanyl releasing protein 1)
- CRP (C-reactive protein)
- HLA-B (major histocompatibility complex, class I, B)
- TNF (tumor necrosis factor)
- HLA-DPB1 (major histocompatibility complex, class II, DP beta 1)
- TNFSF4 (TNF superfamily member 4)
- XRCC5 (X-ray repair cross complementing 5)
